bifid ureter
Mus musculus, Mouse Genome Informatics, Mammalian Phenotype annotations of single-gene genotypes

two ureters join before draining into the urinary bladder; a duplex kidney with a bifid renal pelvis or bifid ureter ensues when a single ureteral bud bifurcates before the ampulla bifurcates

Identifier: MP:0003584
Synonyms: partial ureter duplication
Parent terms: is a abnormal ureter morphology

Genes whose perturbation gives this phenotype (13):
- Pax2 (paired box 2): Pax2<1Neu>/Pax2<+> PMID:17881463
- Dlg1 (discs large MAGUK scaffold protein 1): Dlg1<tm1Taki>/Dlg1<tm1Taki> PMID:17435047
- Adamts3 (ADAM metallopeptidase with thrombospondin type 1 motif 3): Adamts3<tm1b(KOMP)Wtsi>/Adamts3<tm1b(KOMP)Wtsi>
- m3Anu: m3Anu/m3Anu PMID:23469164
- Foxc1 (forkhead box C1): Foxc1<ch>/Foxc1<ch> PMID:10704385; Foxc1<tm1Blh>/Foxc1<tm1Blh> PMID:10704385; Foxc1<ch>/Foxc1<+> PMID:10704385
- Cyfip2 (cytoplasmic FMR1 interacting protein 2): Cyfip2<tm1a(EUCOMM)Wtsi>/Cyfip2<tm1a(EUCOMM)Wtsi>
- Sh3pxd2a (SH3 and PX domains 2A): Sh3pxd2a<tm1b(EUCOMM)Wtsi>/Sh3pxd2a<tm1b(EUCOMM)Wtsi>
- 1700067K01Rik (RIKEN cDNA 1700067K01 gene): 1700067K01Rik<tm2a(KOMP)Wtsi>/1700067K01Rik<tm2a(KOMP)Wtsi>
- Bmp4 (bone morphogenetic protein 4): Bmp4<tm2Blh>/Bmp4<+> PMID:10749566
- Rpgrip1l (Rpgrip1-like): Rpgrip1l<tm1a(EUCOMM)Wtsi>/Rpgrip1l<tm1a(EUCOMM)Wtsi>
- Traf6 (TNF receptor-associated factor 6): Traf6<tm2a(EUCOMM)Wtsi>/Traf6<tm2a(EUCOMM)Wtsi>
- Myo9a (myosin IXa): Myo9a<tm1b(EUCOMM)Wtsi>/Myo9a<tm1b(EUCOMM)Wtsi>
- B9d2 (B9 protein domain 2): B9d2<tm1a(EUCOMM)Wtsi>/B9d2<tm1a(EUCOMM)Wtsi>
